Organism: Rattus norvegicus
Source: Reactome, Enrichment Map gene sets
Note: members projected from human orthologs

Genes (2):
Aldh2, Maoa

Pathway: Metabolism of serotonin
Identifier: 10184393
